Organism: Arabidopsis thaliana
Source: Plant Cistrome DAP-seq (O'Malley et al. 2016) (part 1 of 2)
Assay: DAP-seq on PCR-amplified, unmethylated leaf genomic DNA
Peaks: 12065
Target rule: peak summit from 1,000 bp upstream to 200 bp downstream of the gene start

Genes with a peak near their start (4327):
AT1G04150, PFK7, MIPS1, AT1G61100, SVL2, AT3G10080, AT1G03240, AT4G29260, AT5G03100, AT2G41810, AT5G27715, TUB7, RABA2D, AT5G18245, AT2G40010, AT1G03030, PAPP2C, AT1G76910, AT5G22530, GATL10, SIP4, AT1G55205, AT5G28620, AT2G45600, AT1G06330,
DFL2, AT5G56040, GH9B6, CNGC7, AT1G28570, AT2G26240, AT1G53640, AT3G12410, CYC1BAT, AT1G26800, AT5G66790, LSH9, AT3G48710, AT1G65080, WRKY11, AT1G67238, AT5G67610, AT2G29880, AT3G55540, BTI3, SDG11, VAP27-1, AT1G51670, AT1G33900, AT4G14930,
AT2G39855, MUR3, ISU2, AT3G53390, ATG6, AT1G07660, AT4G14260, pBRP2, AT4G16470, AHA10, AT1G66250, PARP1, RAPTOR1, AT5G05750, TMT3, YSL6, MAPKKK14, AT2G43150, AT1G02890, MIR393b, MAML-4, AUF1, AT3G30390, GSTF12, AT1G17400,
AT4G31030, CRA1, AT3G23270, AT1G18550, AT1G78520, CAD2, AT5G52495, PLAT3, AT5G17760, AT5G51030, AT1G80200, AT2G04480, AT1G05520, AT3G54570, AT1G51830, CDPK1, AT2G21980, AT5G25360, GulLO5, AT1G05220, AT1G16020, AT3G13770, AT3G06920, ROPGEF14, AT3G16070,
AT2G03570, NAS3, LUP1, AT4G29950, AT2G25310, CIL, AT1G52860, RAD9, PSF1, AT4G28740, GASA4, AT3G30805, AT3G61763, AT5G03880, CYP78A10, HD2C, AT4G37225, AT5G39030, AT4G35725, MBR2, ET2, GSTF2, AT4G13230, AT4G18450, SUS2,
BT5, SULTR3;1, INT4, QUA1, RRP45a, ACHT2, AT3G52680, AT1G24650, PMSR3, AT4G26120, AT3G48346, GEX3, OMT1, COR47, AT3G45470, PUX4, AT2G42320, NDB3, AT3G22690, AT3G19690, AT4G13710, ACD1, AT2G32905, GSTF14, RUS4,
AT3G52480, AT2G32910, AT5G59460, BOR5, AT5G11650, AT2G04190, AT1G78810, AT1G73710, AT3G62190, AT2G24360, AT4G14230, AT5G21070, EMB3011, AT5G24820, AT3G50140, AT5G24570, AT5G33393, AT5G14720, AT4G11211, AT5G40275, AT3G48030, AT1G63720, AT5G57567, AT3G57600, APR3,
AT5G15500, AT5G67488, AT2G25430, AT3G05727, HTH, AT3G24040, AT1G15630, FU, AT4G38932, AT4G25692, UBQ14, AT4G26010, AT5G63180, AT3G30580, PTB2, AT5G53486, AT2G42365, ATDUF1, DL1, TEL1, AT2G39280, AT5G49380, AT5G01660, AT5G24352, CYP705A2,
AT5G02530, BGLU31, CYP96A13, ABCG17, ETT, AT5G26060, AT3G55573, AT3G45310, AT2G22955, DIN4, AT2G41410, AT1G11020, AT1G70000, AT1G06630, AT3G04010, AT3G21351, AT3G52610, AT2G21860, BRL2, ACO2, AT2G22610, AT2G40095, AT5G25420, MIR859, AT5G22390,
RBCS1A, AT5G55180, AT1G21920, AT3G14880, IAA11, CYP705A24, AT5G01300, ABCC5, PKS4, AT1G61970, AT2G31810, AT2G33710, AT2G16990, AT2G44380, AT5G53330, AT4G32920, AT1G36732, AT1G34570, PAB1, HTB11, AT1G16480, PFA-DSP1, AT3G08520, AT4G00651, ASL5,
AT1G80280, AT3G04020, AT1G08210, AAP7, PSK4, AT4G18860, AT2G28620, AT5G06280, AT4G11745, CYP81D7, CYP94B2, AT4G33100, BZO2H1, AT1G16170, SK20, AT5G35375, AT3G52110, VPS2.2, CEP1, NSP5, AT5G15790, AT2G19420, AT5G66820, AT1G13130, AT4G39240,
BGAL11, AT5G64541, RCAR3, UNE2, AT4G26220, PCFS4, MYB54, AT4G10500, AT2G35310, AT2G37050, MC4, CPK6, AT4G09810, AT1G14960, RAS1, XERO1, AT1G31840, AT3G45638, AT1G53040, AT3G43170, HTA2, AT2G47280, AT4G23120, AT3G43960, ZAR1,
ARFB1C, AT1G21070, emb1644, AT5G05598, AT2G18010, AT2G42300, AT2G46600, AT1G02300, AT1G50660, AT5G38197, EXT3, ABCG2, TLP1, TIFY10B, AT5G07910, CDKD1;1, AT1G05150, AT5G45840, AT3G48420, SKU5, THO1, RTFL8, AT1G30690, AT5G48220, ARP2,
AT5G43560, AT1G53025, AT5G28000, AT3G16600, LSU4, AT5G07625, PHS1, AT1G69340, AT2G45161, AT1G73230, AT1G52130, AT5G13845, AT1G22890, AT1G10588, AT5G52710, SDH2-1, DGK4, AT2G19050, AT3G47830, AT2G16005, AT5G17040, ACA3, AT2G05753, MIR404, AT5G48460,
AT2G36600, AT3G52100, FLS4, SPPL4, AT5G05830, CPN60B, AT1G27670, NAC044, AT3G58510, AT3G45880, AGL97, MIR157a, AT3G46020, GPAT8, PME5, AT2G35208, UEV1D-4, ELF4-L2, AT1G68950, HSFA6A, AT4G28564, AT4G04670, WRKY47, NRPB11, SCAMP4,
AT5G39024, AT1G01170, AT5G45410, AT4G38070, AT3G57030, TO1, CLE5, AT3G60690, AT3G05152, AT3G05560, SDIR1, AT3G42725, GolS4, AT5G46500, AT2G13760, IMS1, AT5G13500, CYCB2;3, MC6, HPL1, AT3G32036, HMGB6, BZO1, DEAR3, AT1G06480,
DAU1, UBC35, IAA5, AT4G36988, ERD6, ERF13, LGT5, CAT2, AT4G14330, AT1G20100, AT4G15700, AT3G58110, AT1G54420, AT1G65541, AT4G02005, AT1G19530, AT5G03330, AT3G11402, EMB2261, AT5G53320, AXS2, AT5G56260, AT2G35260, AT5G43240, AT4G02410,
AT5G18990, ALDH3I1, BAG5, PPK1, AT1G63010, AT4G15610, AT5G39940, ROPGEF12, AT5G39430, PGR5, MED6, AT5G42660, PFD5, RKD1, AT4G15830, AT5G35640, AT1G08170, AT2G43560, AT1G20170, AT4G36980, iqd15, AT2G02520, HOS3-1, AT4G12432, AT2G05500,
AT5G26100, PLP1, EDA11, AT5G42330, AT5G34829, AT5G15240, AT2G33255, AT5G62550, MIR172c, AT1G73430, AT5G44060, AT2G25530, GTE7, AT1G63295, TGA3, AT1G63300, ROP9, BOA, PKS2, AT3G53630, AT1G15320, PHT4;1, AT3G08790, AT2G41640, AT5G43830,
CYCA3;4, AT2G46040, AT5G37940, UMAMIT20, AT5G26070, AT4G32760, NRT1.7, AT1G12660, EMB2654, CCB3, TMM, MYB23, AT2G32380, AT1G26090, AT2G01680, AT5G44050, AT2G31740, PUM14, AT5G15610, AT3G63400, AT2G22200, ACS10, AT1G28007, AT2G34820, GLR1.1,
PHT4;6, AT5G57070, SPK1, RVE8, AT3G50150, AT5G66985, EMB2786, QUL1, AT3G07700, AT1G50720, ENODL15, AT3G63040, AT2G15292, AT3G53950, LUL3, PLA2-GAMMA, AT2G20590, AT3G50810, AT3G46800, PMI15, CYP79C2, PDE329, AT5G44600, AT1G69130, AT3G05400,
PRA1.A3, AT5G25820, PSK1, CDA1, CLV1, NIP6;1, CESA1, PEP7, AT5G14990, RPS15AD, AT1G22067, AT3G05270, AT1G13850, TTN7, AT1G15150, MIR774a, AT5G57960, CBL8, RBL13, AT2G20950, AT1G53980, AT5G53270, OPS, GSTU3, SE,
AT1G23230, AT5G38040, KRP2, UBC5, AT2G05642, EC1.5, AT3G01190, AT4G31650, AT3G45673, AT4G16745, AT5G65900, AT1G76510, AT2G34355, AT4G08267, TCP11, AT1G31310, AT1G05920, AT4G01650, VIM2, AT3G50751, MUB5, LCR39, AT4G28570, HP6, AT5G37478,
CYP704B1, CYP81D3, AT1G66290, AGL26, SD1-29, AT1G16025, PDE337, APD1, TPR9, AT2G45780, AT2G23650, MYB85, AT5G50335, AT5G11475, PNT1, AT3G21600, AT5G52500, AT2G27389, LBD23, HSP60-3A, EMB1030, FTSZ1-1, AT1G53610, MYB25, DPL1,
AT5G37130, ATG12A, PDCB4, PIP1C, AT1G30814, AT1G12015, AT2G01640, AT3G25970, AT1G72130, AT2G45434, AT5G47250, AT3G10200, MGT2, KCO3, AT3G49630, RABA1f, ATN, AT2G38070, QWRF6, HTA7, AT3G02670, GLIP2, AT4G39795, CYP81F3, INT1,
AT1G77855, RGF3, BTI2, AT2G19350, AT2G44230, LEA18, AT1G22767, CPR1, AT1G77992, AT5G54569, AT5G54067, AT5G38500, AT2G25520, AT5G39480, AT1G63790, NRT2.3, AT1G52870, AT1G60680, HO2, NDL3, TMKL1, DML1, AT1G16670, AT3G57460, AT4G23360,
AT5G05600, SCRL26, EMB2369, RTNLB3, ARP5, AT3G50290, AT1G69790, AT5G07580, LBD10, ARR11, AT4G38010, AT5G16920, SULTR1;3, SMT1, KRP6, AT4G02715, RbcX1, TRM26, AT5G04210, AT1G68526, AT1G23050, AT1G19490, TRM11, AT3G09980, AT4G14290,
CcdA, AT1G26790, AT1G57620, SmD3, HVA22J, OFP12, ACA2, AT2G43320, AT2G02640, LAS, AT3G03140, AGP21, FACE2, AT2G22201, AT5G18140, AT4G00700, PIP2;8, AT5G53770, AT3G15550, AT3G59470, AT4G23760, AT5G63145, AT1G76980, AT1G12080, PHT1;4,
AT5G59670, MIR399b, AT5G46325, SAUR36, ALA1, AT5G66950, AT2G35345, TET12, BRCC36B, AT2G03610, AT3G12590, AT2G30830, AT4G13600, AT4G31930, HCF164, PHO2, BRL1, AT5G53100, AT4G32750, AT3G13650, AT5G01380, BAT1, AT3G49200, CDC48B, UGT84A3,
AT4G33730, RLP20, AT5G17073, AT4G32820, AT5G56452, IAA9, AT5G62060, UBC22, ZIP5, RD21A, CYCB1;1, PS1, SK13, EDA2, XIB, AT5G24680, LSU1, AT1G03982, LHCB2.2, AT1G14270, SUN2, AT1G65710, AT5G48560, MAPR3, PHB3,
AT2G20362, AT1G53345, AT1G49032, WAVH1, WAT1, AT2G26340, QRT3, AT2G37810, AT1G22403, AT3G17410, AT3G13335, AT1G36622, AT1G58602, RTFL15, WRKY17, NOA1, AT3G61827, MYB29, AT5G42320, AT3G62988, HB-7, LCR21, ARAB-1, AT2G01600, G2484-1,
RPL12-A, PAT1, AT1G58320, AT2G28140, RS2Z33, CYP705A1, AT5G54520, AT4G26660, AT4G03600, AT3G27390, AT3G54240, AT3G10260, RPA, AT4G21630, AT3G44870, AIF1, RAB18, AT5G27300, POK2, AT3G56470, CPT, AT4G10010, ATSAC1B, AT3G44850, AT5G44470,
AT1G65180, SCPL12, GAPB, AT1G68350, AT3G58060, DIS2, APK1A, BPS2, AT4G37510, AT3G62220, RPT2a, BPM4, AT3G17800, WIP5, AT3G01980, SAH7, CML42, AT1G20530, AT2G01023, BEN1, AT4G15140, PR5K, AT3G01015, AT3G44235, GEA6,
AT5G24610, CYP705A22, AT3G10035, CM3, ICR1, VDAC3, AT2G39975, AT4G37880, AT3G44955, RABG3E, APR1, RAP2.2, CAF1b, AT2G46490, HMGA, AT1G16489, AT3G46810, AT5G62080, AT4G17940, AT5G46530, GH3.3, CINV2, AT2G07180, AT3G27050, AT3G24760,
ICK1, IDD2, AT1G70770, AT3G04660, AT3G17430, DPMS1, AT4G03540, AT1G78410, AT2G42060, AT4G03610, DEG10, HCF153, AT5G64780, AT2G23672, AT1G01710, AT1G69450, AT4G17245, AT2G17845, AT5G03830, AT3G20610, AT4G24275, AT2G46190, AT5G38160, SAUR9, AAK6,
AT2G35380, MYB82, AT4G38820, AT1G30860, AGL30, AT2G36930, TUB1, APX1, AT5G24130, PP2-B5, AT1G12590, SNZ, DEL3, AT5G51630, AT3G13594, AT4G14500, AT5G10580, APS4, AT2G33550, AT2G04865, AT5G05985, AT1G32420, APC2, AT5G10410, AT5G03990,
AT1G30800, AT5G53144, RPL34, CML38, AT1G76660, CXE13, MES13, AT2G27090, GR, HIK, AT3G28560, AT5G19290, AT1G67790, AT1G59690, AT3G04360, ABCB6, DPBF2, CDKD1;3, AT5G67460, AT1G03520, MLO4, AT3G04990, AT5G48465, AT5G50760, AT5G65470,
SBT3.12, HTB9, AT1G30350, GONST4, AT3G04850, AT1G26400, AT4G25845, AT1G15730, AT3G63233, AT3G47550, AT5G57970, AT3G11773, AT5G64380, NHX1, IMP4, AT1G60240, ABA2, UGE1, AT3G62080, GulLO4, At17.1, FLS5, AT5G04238, NRPD1B, AT3G52302,
SNRK2.7, AT5G57720, MYB113, AT4G14240, AT1G58170, AT5G46460, MEF3, AT3G16280, AT5G54062, XRN3, QS, NF-YB6, ATERDJ2A, EBF1, MAN2, NOI, TPX2, AT3G04545, AT2G13150, AT5G02670, AT5G26600, AT1G70250, AT1G72250, AT1G10000, AT1G52680,
BAP2, LOX6, AT2G17110, AT3G28620, MYB30, DES-1-LIKE, AT1G48230, AT5G48420, AT3G60897, PDF1A, OXA1L, AT3G63020, AT3G45680, AT1G61575, AT3G46360, AT2G45620, ANNAT8, EXL4, CYP71B34, CER4, AGL66, AT3G51642, AT4G11393, AT3G13686, AT2G39530,
AT1G72410, AT3G45580, SNRK2.5, AT2G11778, LCR68, AT1G27850, TAP46, ENODL4, AT1G02110, AT2G29620, AT2G27060, AT1G36150, AT4G32330, KCS15, AT2G30020, AT4G34730, OBE1, AT1G04810, AT1G51402, WRKY71, RBP-DR1, BSH, OPT4, GAUT2, AT2G01630,
AT3G51340, HAI1, APG9, MAMI, AT1G78260, AT4G08210, AT1G73400, AT3G59052, AT3G43550, SHN2, AT1G73350, RABA1e, AT1G19320, AT3G28660, LEA7, AT1G64370, AT3G32150, GCP4, MIR157b, AT1G19310, LCD, AT4G29710, AT4G10480, CLC-A, AT4G15242,
BBX27, AT5G42200, AT4G16220, AGP41, CMPG1, AT3G19520, AT2G29340, GTE8, GSA1, AT4G24265, UMAMIT33, F3H, AT3G01750, AT1G01270, ABCG7, AT1G26300, FDH, MIR833a, AT5G27550, AT1G19980, AT3G51360, JAZ3, AT2G17160, AT3G19895, PGRL1B,
CYP76C3, AT3G23040, AT5G46873, AHG11, RNS1, AT1G58280, FLN2, AT5G08250, AT3G28640, AGD6, AT4G30800, AT1G20060, AT3G29185, AT1G22160, CYP72C1, CYP71A14, DHDPS1, AT3G19850, IAA6, HBT, ATMPK13, MIR860, AT4G36230, SUT2, AT5G17140,
AT3G01740, RHD4, AT4G09760, AT1G62981, AT3G61826, AT3G12880, NIMIN1, AT4G28025, STR18, AT1G02620, GR-RBP2, GH9B13, AT1G26160, AT1G44760, AT3G45093, GA3OX1, AT4G24480, AT3G62850, GSL03, AT2G37362, AT3G44510, LHCB5, AT1G45229, AT5G12323, GILT,
AT1G50930, GLP9, AT1G60010, AT4G28100, AT1G01180, AT2G44860, PYD1, AT3G07670, AT4G33890, AT4G14320, AT3G28820, AT2G03240, AT3G61829, AT1G19160, AT5G51840, ARGOS, NRP1, CAB1, AT2G46915, AT5G59130, DGD2, AT1G49730, NIP5;1, FBH4, LOX2,
DEG11, SDG2, NAC1, AT4G34380, AT1G09040, UBC2, AT1G67310, PCR11, TAF13, AT4G40040, KCS18, PIL6, ELIP1, AT5G53380, AT1G16630, HSFA9, AT5G05800, AT2G21300, MYB3R-5, SYTD, AT3G28690, AT5G66607, AT4G04077, AT2G21830, AT4G28080,
NET1D, SKP2B, AT3G53402, SS2, AT2G05220, AT5G14730, AT2G36792, AT1G50740, AT5G48110, AT2G01460, RR3, CYP96A10, AT3G44700, AT5G37351, AT1G02770, AT4G19980, TET4, AT3G05280, CLE12, AT3G09320, AT2G35250, RPE, AT1G67360, AT5G55830, AT5G47440,
AT4G37235, AT4G24974, LCBK2, ILR1, AT3G06962, CLUB, STS, AT2G25482, AT3G44450, AT1G76185, AT3G45620, BEH2, AT5G12270, Fes1A, ARF18, WOX10, TOC1, NTMC2T5.1, AT1G78790, AT1G04800, AT4G18570, AT1G53935, AT1G04985, CRK31, AT3G23180,
AT2G40120, MIR865, AT1G69485, AT3G55646, AT4G32350, AT3G02160, AT3G05390, NF-YC7, AT4G03285, AT2G30100, AGP10, AT5G38300, AT2G30700, UF3GT, AT5G52150, DREB1A, AT3G09250, HVA22G, NHX3, DXPS1, AT1G74990, AT1G56150, VIM1, OTP81, AT3G51280,
LNO1, RRA3, AT1G02490, AT3G03290, AT1G63100, AT5G55100, BGLU10, AT2G05920, AT1G02290, GH3.4, TIM44-2, CCR2, AT1G19970, AT4G20470, UMAMIT46, EXPB3, CYP714A1, AT4G17240, AT1G33910, VGDH2, AT3G29720, AT2G46160, TOPII, AT3G07010, AT2G02060,
AT2G15345, MAKR2, AT2G41225, AT4G30750, ERD10, AT5G10400, SEH1H, HB16, SBH1, AT2G33010, CWINV2, AT2G27830, AT5G57535, SYN2, AT5G54100, EMB2279, RPK1, AT1G69190, AT4G38060, VHA-E3, AT4G17840, AT3G53730, AT4G24050, AT3G02640, AT5G14710,
CDC20.2, AT2G44925, AT3G60260, AT1G08270, NAMT1, AT2G42900, AT1G73700, AT2G22795, XRI1, AT3G16530, AT5G03980, AT2G39360, APT1, AT5G67050, AT2G21727, AT1G32930, AT1G68160, UBP7, AT5G22890, VIP5, AT2G01310, AT3G32896, TGA1, AGP13, AT3G27970,
Hsp89.1, AT1G09310, ARF19, SYP112, FLC, AT4G04880, AT3G62710, AT5G14440, AT3G48480, AT2G43540, AT2G29040, AT1G71870, AT3G62336, AT1G05210, AT4G19970, AT2G45685, AT1G21528, ADC2, PMM, AT3G62140, NEF1, AT2G27460, AT2G26050, AT5G39960, AT1G79870,
MIR399a, UBQ10, AT2G30650, AT5G04000, AT2G04050, COAD, AT1G62030, AT5G15880, PCL1, CYP96A3, ARD3, AT3G02120, HPR, AT5G40645, AT3G13898, LON2, AT5G11470, AT5G48990, CYP81D11, AT1G11160, CRK39, AT5G65600, AT3G07320, AT1G67590, HAK5,
CSY3, AT4G18975, AT3G08030, RLP14, AT3G03000, AT1G50590, AT3G53400, MAF1, AT1G70505, AT4G10110, AT1G47765, AT2G14255, AT1G26270, CYCB1;3, AAE2, AT3G10610, AT3G24216, SBP1, CDT1B, Hop2, AT1G67340, LCR69, AT2G30430, AAC1, ACR3,
AT2G41178, NIP1;2, AT3G45955, PIN3, AT2G17880, AT2G13350, AT3G44190, WRKY36, AT3G47543, AT5G50060, AT1G33925, CYP81D4, SNRK2.2, NACA3, AT2G32630, AT2G14378, AT5G35370, AT2G18680, AT3G53070, AT5G48470, AT5G15265, PTB1, AT1G07473, AT5G11760, MIR165b,
AT1G69350, AT3G58090, RUP1, AT3G44050, AT1G43145, AT3G58080, AT5G18470, CNGC9, AGP20, AT2G39400, TET9, AT3G27210, AT2G47360, NRP2, BSK5, AT5G16800, LCR20, AT2G25312, AT4G27240, PEX19-2, AT3G24100, CNBT1, AT1G20110, AT1G62310, AT2G42975,
AT4G01703, AT4G11390, AT5G02080, ZIP11, AT5G22700, AT1G09794, AT1G66440, DEG15, VOZ1, AT3G06130, SAC8, AT1G62250, MIR166f, AT1G52000, AT4G31875, NAC069, AT1G75640, AT2G14692, AT1G52630, AT5G57950, EIF3B-2, AT4G39672, AT5G55780, AT3G28440, AT4G34450,
AT5G10590, AT3G51070, LCR26, AT1G04171, AT2G44250, AT3G26610, AT3G09010, AT5G18661, STP9, RLK, CYP705A21, AT5G40790, EDA18, EDR2, AT3G62990, XTH28, SWEET12, CLPS5, MAP65-4, AT5G15940, AT5G41470, AT1G35890, AT1G01830, GASA5, AT5G22810,
AT5G63630, FLR1, AT5G01542, HEMA2, AT2G05420, AT4G21580, AT5G14430, AT3G02010, AT2G02498, AT3G22150, ARA12, CYP76G1, AT5G66650, AT2G34530, AT5G10770, AT4G29780, AT5G58200, HSFB3, AT5G14480, VP2, AT5G36002, AT2G25625, AT5G41110, OFP15, UGT73B2,
ELO1, NAC014, AT4G33970, TRM8, AT1G75070, AT3G54830, CYP88A3, EDE1, MLP28, BCAT-1, AT5G38490, RHA2B, AT2G17280, AT1G23720, ARI5, AT1G70720, GAS41, AT1G49840, AT4G38540, SERAT1;1, WOX14, AT4G03200, AT4G08039, LINC2, AT4G10130,
AT1G04030, AT4G01960, AT5G60680, MIR858a, GLIP5, AT5G63370, AT5G44660, MIR393a, WRKY33, BHLH92, AT4G27980, AT1G26208, CPL1, AT4G34960, AT1G04680, PGSIP1, AT3G22100, AT2G17525, SBP3, AT5G46900, MYB76, BCA4, AT5G22430, GSL1, AT2G29452,
AT2G15170, EXT6, RABE1b, AT1G15772, MYB115, MT2A, AT1G04040, NAC023, AT1G35510, AT2G46192, PAE2, AT5G25590, AT4G02750, RBL1, AT1G20270, AT5G40570, AT1G15385, CRK42, WIP4, AT3G23650, AT1G56460, AT5G21950, OMTF3, BLH11, AT3G01710,
RBL2, AT4G11216, CAD5, NUDT20, RBP1, AT1G66940, AT4G26540, XT2, AT1G02660, AT1G53060, AT1G02475, AT2G23020, AT1G03990, BXL1, AT4G13690, AT1G07190, AT2G21640, AT2G21720, AT4G38940, AT1G10090, AT2G32795, AT5G11600, AT1G14590, AT4G29270, LOX5,
GA20OX3, AT2G38160, PHOS32, SDR1, AT2G26380, OTP43, AT2G42485, LHT2, EXPB2, PYK10, AT1G64530, AT5G35610, NFU2, AT3G07310, AT2G21990, DAR7, AT1G64210, AT1G06070, SNF7.1, UMAMIT22, AT5G04885, AT5G26160, AT1G31163, ROPGEF3, La1,
AT4G36150, AT1G11380, AT2G43440, AT1G07985, P4H2, CGA1, AT2G43550, AT2G22650, GTE2, ENODL8, MIR156d, AT4G39630, AT4G13220, FCLY, AT5G63270, ATSK12, UBC32, AT5G52901, AT2G02770, GUT15, RTFL10, FLA16, AT4G23882, HSL2, AT5G09800,
ABH1, AT2G33400, AT1G17147, AT1G26796, AT1G71910, AT1G17230, AT5G52840, AT2G42480, AT5G35732, AT5G24980, GATA16, AT4G15960, BOP2, CRN, AT3G22540, PDE340, AT1G24405, AT1G78250, FLDH, CYP711A1, AT2G25890, SCL13, AT1G67365, AT4G13180, AT5G37530,
AT2G03250, AT4G22240, RFO1, ADG1, EDA12, UPL4, CYP78A6, HIPP21, AT3G21710, AT3G14190, AT3G16060, AT2G24130, AT2G24240, AT3G26670, AT5G02950, AT5G24650, AT3G03626, AT3G56600, PP2CA, UVR3, AT4G01090, AT5G67220, SHM4, AT1G02030, AT4G23103,
AT1G64760, OASC, AT3G06778, AT1G32730, ING1, AT2G25420, ATM2, BETA-OHASE 1, AT5G44680, AT4G26830, AT5G15870, AT5G66370, AT2G40520, AT1G61400, IQD13, MYB105, AT2G33300, GLR3.4, AT5G16420, AT1G20320, AT3G27325, AT1G77600, FKBP13, AT2G20940, AT4G14746,
AT4G36660, MEKK3, SYP131, LEJ2, AT5G40900, AT2G37140, AT1G13780, AT3G59320, BEH1, SDR5, XDH2, LETM2, ENODL16, AT3G07660, AT5G65650, NUDT16, AT2G01610, AT2G40720, AT5G25920, AT1G70990, SNRK2.10, AT3G10460, MIR168b, UNE18, AT1G15010,
AT1G07885, AT1G04880, MYB49, NAXT1, AT3G10185, ARV1, ORP4B, AT5G53050, AT5G60350, SAC3C, CDPK19, NFU3, AT5G39020, AT5G19760, AT3G29431, AT1G06148, AT4G01335, AT2G18600, PRR5, AT5G61170, AT4G19750, VPS9A, SOL1, AT1G53200, AT3G08980,
AT1G30550, AT4G16060, ABCB4, PP2-B12, AT3G54000, AT4G25290, AT2G36780, SDH2-2, AT1G52615, AT4G35270, AT2G21820, AT1G02670, AT4G02760, AT3G01690, AT2G37130, AT1G06250, AT5G66430, CID6, UBC27, AT5G60310, AT1G26290, AT5G25520, AT5G01030, AT5G27690, AT3G21620,
AT4G13918, AT1G36730, AT5G60000, AT2G34360, AT5G25930, CRK13, AT3G12870, AT5G58450, XTH12, CPK16, FUT6, AT3G60420, ABI1, AT2G31035, MPK2, BRG3, AT5G53710, AT3G05640, AT3G24250, CIPK12, AT1G54920, AT3G26860, SAG13, MLP43, AT5G50880,
AT4G26380, AT1G53950, AT3G50682, AT5G46070, AT2G33140, AT3G11395, LHCB2.1, AT1G06890, ACT7, NTL, EIF4A-III, AT1G03760, AT5G39200, AT4G28450, SULTR1;1, NAC077, STI, WRKY39, PnsB2, AT4G37895, ZIP12, AT5G48190, TIM13, ALMT6, CESA2,
SUMO3, AT4G38020, AGL14, AT5G60530, ZIP2, AT5G54215, AT1G16858, CNX1, ESE2, ROC5, AT1G15140, GSTU23, AT1G05575, eIF6A, AT1G20823, AT5G24810, AT2G47120, AT5G54360, AT4G03290, PIP1B, MBP1, MIR169n, MIR169b, AT2G37820, AT1G06137,
AT2G29170, AT5G25230, MYB14, AT1G53930, CYSC1, AT2G30720, AT1G14260, LCR10, P5CS1, AT5G23820, AT1G62070, AT1G16180, ZCF125, AT1G10585, AT5G64320, AT5G50290, AT1G23710, AT5G08220, PROPEP6, ANT, AT5G42760, ATXRCC1, AT3G24093, AT5G59930, AT4G05632,
APEM9, AT1G63740, AT4G28670, GLU2, AT5G20860, AGP17, AT1G72810, AT1G77885, AT5G54350, AT1G15350, AT1G76640, RDR6, AT3G06000, AT2G16535, AT3G22104, AT4G26288, AT3G46710, AT5G57700, AT5G23700, HHP4, PUP10, AGL78, AT5G47260, AT1G72480, VAB1,
WNK1, AT3G14520, AT1G57600, SBE2.1, AT1G25510, AT5G61190, TTA1, AT1G45230, AT2G38090, AT3G10116, AT5G05820, AT2G35130, DND1, AT5G64640, HB18, AT4G39600, DPB2, AT5G59613, MIR158b, AT5G59530, AT5G64130, AUR1, AT5G48240, AT5G53020, CCL,
AT4G15970, WRKY25, AT1G34360, AT5G55530, TWD1, SYNC1, AT3G62620, AT5G23480, AT3G57710, AT1G67920, PTR5, AT1G16510, AT1G20180, AT2G36560, ECT10, AT2G03470, AT4G39753, AT2G36810, MAKR6, AT3G62640, AT4G22290, AT3G51230, AT1G61660, AT1G76670, AT1G11690,
IMPA-7, KDTA, CYP86C1, VPS11, AT3G41979, CLE17, RL1, AT3G18410, MIR394a, AT5G18710, MTPB1, AT1G77290, AT4G21745, AT5G12340, HK5, PAL4, BT4, PUM23, AT4G31110, STY17, AT5G38840, RAC3, AT1G62370, AT3G46280, TAF7,
AT3G02840, GRF3, MSS3, CRR3, AT3G17060, AT3G19002, AIL6, AT1G59960, BRX-LIKE3, AT5G63220, AT4G31360, AT4G11405, AT3G57890, AT5G23400, UGT85A2, ARF1A1C, AT1G73660, AT5G26970, AT4G29980, SVL1, AT2G28870, BGLU32, AT1G75510, AT4G17000, AT3G46668,
ABCB23, MIR395d, AT2G24970, GSL12, AT3G45285, CHX16, RPT6A, AT4G39361, AT4G22050, XBAT33, CYP97B3, CS26, AT5G03360, ATK4, AT3G24830, DEG3, AGAL1, AT5G66960, scpl3, TPD1, HSF4, NF-YA3, BCAT7, AT2G30350, TI1,
AT4G33080, AT2G21690, ACR7, AT2G25409, GL2, AT5G32450, AT1G63140, CYCA1;2, MIR827, AT3G10040, AT5G52490, GLX2-1, CYCB2;1, THA2, ATCSLB05, POP1, WLIM1, CHX15, AT4G30740, OEP80, AT4G18950, AT2G08986, AT3G56360, AT5G61370, AT1G19190,
AT4G26255, AT5G52552, ERS2, PEPC1, CW14, AT3G07510, AT3G15548, AT1G25370, AT1G22480, AGD7, AT2G26160, AT1G54440, AT3G17070, AT4G35070, FMO GS-OX3, AT4G10070, MKK9, AT5G42880, CESA10, AT5G60010, ATOZI1, AT2G37320, AT1G62010, AT4G02420, LRL2,
AT1G10980, PUM3, AT1G16860, AT1G70340, AT1G17310, AT5G60630, AT1G44160, MRLK, AT3G18190, MPK1, AT1G75420, AT1G07560, AT3G52800, AT2G14080, AT3G21960, AT1G15650, AT3G05625, FBS3, AT3G57540, AT5G38310, AT1G07550, AT1G05205, AT1G32190, SBH2, AT2G38550,
AT1G55750, BGLU29, ORC2, AT5G52780, GRF7, AT5G10290, AT5G23900, MIR169m, AT4G05240, BGAL1, AT2G39390, FBS1, SCRL11, DGK3, AT1G63210, AT2G27940, AT3G14750, SRF3, AT5G07420, GATL5, DREB2B, AT3G01630, AT3G24230, AT4G15450, AT1G43020

Regulon: PC-MYB1 binding targets
Family: MYB
Product: Homeodomain-like protein
GEO sample: GSM1925441
